# intramolecular hydroxytransferase activity

Organism: Macaca mulatta
Source: Gene Ontology annotations
Aspect: molecular function
Evidence codes: IEA electronic annotation

Catalysis of the transfer of a hydroxyl group from one position to another within a single molecule.

Genes annotated directly (1):
- ALOXE3 (arachidonate lipoxygenase 3): enables, IEA

Identifier: GO:0050486
Synonyms: intramolecular transferase activity, transferring hydroxy groups
Parent terms: is a intramolecular transferase activity
Child terms with annotated genes: hydroperoxy icosatetraenoate isomerase activity (1)
